Compound: METHOHEXITAL SODIUM
Species: Homo sapiens
Database: DGIdb

Targets (16):
- GABRG2 (gamma-aminobutyric acid type A receptor subunit gamma2): positive modulator; ChEMBL
- GABRP (gamma-aminobutyric acid type A receptor subunit pi): positive modulator; ChEMBL
- GABRA6 (gamma-aminobutyric acid type A receptor subunit alpha6): positive modulator; ChEMBL
- GABRA4 (gamma-aminobutyric acid type A receptor subunit alpha4): positive modulator; ChEMBL
- GABRA3 (gamma-aminobutyric acid type A receptor subunit alpha3): positive modulator; ChEMBL
- GABRA5 (gamma-aminobutyric acid type A receptor subunit alpha5): positive modulator; ChEMBL
- GABRB2 (gamma-aminobutyric acid type A receptor subunit beta2): positive modulator; ChEMBL
- GABRG3 (gamma-aminobutyric acid type A receptor subunit gamma3): positive modulator; ChEMBL
- GABRD (gamma-aminobutyric acid type A receptor subunit delta): positive modulator; ChEMBL
- GABRB1 (gamma-aminobutyric acid type A receptor subunit beta1): positive modulator; ChEMBL
- GABRB3 (gamma-aminobutyric acid type A receptor subunit beta3): positive modulator; ChEMBL
- GABRQ (gamma-aminobutyric acid type A receptor subunit theta): positive modulator; ChEMBL
- GABRE (gamma-aminobutyric acid type A receptor subunit epsilon): positive modulator; ChEMBL
- GABRA1 (gamma-aminobutyric acid type A receptor subunit alpha1): positive modulator; ChEMBL
- GABRG1 (gamma-aminobutyric acid type A receptor subunit gamma1): positive modulator; ChEMBL
- GABRA2 (gamma-aminobutyric acid type A receptor subunit alpha2): positive modulator; ChEMBL
